# post-chaperonin tubulin folding pathway

Organism: Candidozyma auris
Source: Gene Ontology annotations
Aspect: biological process
Evidence codes: IEA electronic annotation

Completion of folding of alpha- and beta-tubulin; takes place subsequent to chaperonin-mediated partial folding; mediated by a complex of folding cofactors.

Genes annotated directly (2):
- B9J08_002623: acts upstream of or within, IEA
- B9J08_004929: acts upstream of or within, IEA

Identifier: GO:0007023
Parent terms: is a tubulin complex assembly
